TRA2A
Homo sapiens, Harmonizome dataset NURSA Protein-Protein Interactions

transformer 2 alpha homolog (Drosophila). This gene is a member of the transformer 2 homolog family and encodes a protein with several RRM (RNA recognition motif) domains. This phosphorylated nuclear protein binds to specific RNA sequences and plays a role in the regulation of pre-mRNA splicing. Alternatively spliced transcript variants have been found for this gene. [provided by RefSeq, Sep 2013] (NCBI Entrez Gene Database, 29896)

Link: http://www.ncbi.nlm.nih.gov/gene/29896
Set type: interacting protein
Association: protein-protein associations by co-occurrence of proteins in complexes recovered using IP-MS
Measurement: protein complex by immuno-precipitation followed by mass spectrometry

Genes (7):
- SERPINA12 (serpin family A member 12)
- MTHFS (methenyltetrahydrofolate synthetase)
- QARS
- ASAP2 (ArfGAP with SH3 domain, ankyrin repeat and PH domain 2)
- NFYA (nuclear transcription factor Y subunit alpha)
- ARCN1 (archain 1 coat protein complex I subunit delta)
- BABAM1 (BRISC and BRCA1 A complex member 1)
